Organism: Homo sapiens
Source: miEAA, GO Annotations indirect mature

microRNAs (12):
- hsa-miR-4691-3p
- hsa-miR-128-3p
- hsa-miR-122-5p
- hsa-miR-146a-5p
- hsa-miR-4307
- hsa-miR-215-5p
- hsa-miR-3157-5p
- hsa-miR-1245a
- hsa-miR-526b-5p
- hsa-miR-17-5p
- hsa-miR-578
- hsa-miR-192-5p

microRNA set: BRCA2-MAGE-D1 complex (GO:0033593)
